# protein mislocalized to vacuolar membrane

Organism: Schizosaccharomyces pombe
Source: PomBase single-locus phenotype annotations

A cell phenotype observed in the vegetative growth phase of the life cycle in which a protein that is not normally found in the vacuolar membrane is observed there.

Genes whose perturbation gives this phenotype (6):
- fsv1 (SNARE Stx8): stx8-E134A (amino_acid_mutation, Not assayed or wild type, microscopy) PMID:33788833; stx8deltaSN (partial_amino_acid_deletion, Not assayed or wild type, microscopy) PMID:33788833; stx8delta122-151 (partial_amino_acid_deletion, Not assayed or wild type, microscopy) PMID:33788833; 8 more
- snx3 (sorting nexin Snx3): snx3delta (deletion, microscopy) PMID:33788833
- vps10 (vacuolar protein sorting receptor vps10): vps10-F1425,1426A (amino_acid_mutation, Not assayed or wild type, microscopy) PMID:22484924
- vps17 (retromer complex subunit Vps17): vps17delta (deletion, microscopy) PMID:33788833
- vps35 (retromer complex subunit Vps35): vps35delta (deletion, microscopy) PMID:33788833
- vps5 (retromer complex subunit Vps5): vps5delta (deletion, microscopy) PMID:33788833

Identifier: FYPO:0005489
Synonyms: ectopic protein localization to vacuolar membrane; protein mislocalised to vacuolar membrane; protein mislocalised to vacuolar membrane during vegetative growth; protein mislocalized to vacuolar membrane during vegetative growth; protein mislocalized to vacuole membrane
Parent terms: is a protein mislocalized to vacuole
